Organism: Homo sapiens
Source: MSigDB 2026.2.Hs, GO molecular function

Members (6):
- ENPP2 (ectonucleotide pyrophosphatase/phosphodiesterase 2)
- GPLD1 (glycosylphosphatidylinositol specific phospholipase D1)
- NAPEPLD (N-acyl phosphatidylethanolamine phospholipase D)
- PLD1 (phospholipase D1)
- PLD2 (phospholipase D2)
- PLD6 (phospholipase D family member 6)

Set: GOMF_D_TYPE_GLYCEROPHOSPHOLIPASE_ACTIVITY
D-type glycerophospholipase activity
Exact source: GO:0004630
